Set: underlying
Species: Homo sapiens
Database: Harmonizome dataset GeneRIF Biological Term Annotations
Set type: biological term
Association: gene-biological term associations from literature-supported statements describing functions of genes
Measurement: association by literature curation

Genes (825):
SLCO1B3, CYBA, PSME3, TTK, TRAF6, IL1RN, MIR655, SLC6A4, GATA5, ZNF804A, FN1, ABCC6, TBX22, CACNA1B, MAPK1, HAS2, CHRM3, ABCB1, CYP2E1, NIPA2, SQSTM1, CEBPA, NAT2, NUP160, MGP,
RIPK2, HOXA9, CCAR2, LGR5, KCNK1, IGF2R, TCF4, MIR503, FGFR3, FLI1, HDAC3, CCL16, CR2, FGF2, AP2M1, AKT1, KRT8, PRKAB1, MALT1, SLC5A8, TAC1, CEP152, NUP107, ABCA4, KLF8,
MC1R, EDA, GJA1, POU5F1, HERPUD1, PDPK1, HNF4A, FZD8, CD36, CDKAL1, MTHFR, CADM4, PHF8, UGT1A1, SDC4, CTLA4, MIR26A1, E2F7, TTN, PAX2, INHBA, RECQL, CHEK2, NLRP3, FOXC2,
TAS2R38, GCSAM, APOE, NEDD4L, IL2, CHRNE, MIR375, SOST, WNK4, THBS1, HPS6, IRF6, WT1, FGFR1, NR1H4, TGDS, KCNQ3, RBP4, MYCN, CLCN3, IGF1, ACAN, PLA2R1, ILK, SDC1,
UVSSA, CPEB1, SLC52A3, EGLN1, SLC20A2, GLUD1, CDX2, HR, ERBB2, MIR15A, ALB, FCER2, FOXM1, BCL10, FADD, BSG, PRKAA1, EPB41L3, CD40LG, POU2F2, BCL2, LRPPRC, HLA-B, CYP4F2, PITX2,
MMP3, ICAM1, JAK2, PML, ERCC6, BACE1, TTBK1, NSD1, DTNBP1, STIL, GHRL, KRT7, ADA, CCR5, PLP1, TLX2, P2RX7, ABCG2, PGAM1, CADM1, GPT, CPT2, COL7A1, GJB2, TNFRSF1A,
CACNA1S, MUTYH, GPSM2, FMR1, PAX6, KCNN4, NRG1, PDGFRA, DDIT3, PAK3, SRPX2, IL27, SIAH2, NELL1, HTR1B, IL18, TYMS, L1CAM, GNAS, F11, PRL, TGFBR2, CDKN1B, NRGN, ADRB2,
LEP, ANXA2, FBN1, BIRC5, TRPM8, PPARD, PRKRA, TULP1, AR, MAD2L1, PCK1, GPRC5A, HPS5, FOXP2, ABCB4, CXCR4, EDAR, FOXP3, KLF6, GALE, COL4A3, MYLIP, MAD2L2, SOX2, PDK3,
BCKDHA, PKD1, UGT1A, RBM20, MTCH2, KCNQ2, PDCD1, FGF10, ATP7B, ATP1A1, S100A8, DUSP6, PTX3, DDX3X, ROBO4, ESR2, RTEL1, PTHLH, SLPI, ERVW-1, NDRG1, RAD51, JAK1, GALT, IREB2,
DIXDC1, LMNA, GALNT3, GNAQ, CAV2, H19, VAV3, PSMD10, HTRA1, GFI1, GHSR, IFNG, GABRG2, ACVRL1, SCNN1B, LRRK2, APP, SORCS1, ALK, BDNF, RUNX2, MITF, NPC1L1, STAT5A, SPP1,
SLC15A1, CHST8, HMBS, SLC25A6, MMAA, IDS, NFKBIA, TGFB1, GRIN2A, PSEN1, RAPGEF4, PTP4A1, SMARCB1, PIGA, PTGS1, MYBPC3, MAPK3, OPA1, PRPH, ESR1, MMP13, GJA5, IL23R, PIK3CA, SCN1A,
A4GALT, ADORA2A, ABCB7, UBE2D1, TWIST1, IL16, TGM2, FHL1, TAFAZZIN, MMP2, H1-3, COLQ, CNTF, CDC25A, CLOCK, PNPLA3, ARHGAP4, TLR2, ACE, SLC30A2, EHMT2, PTTG1, BRCA1, ADCYAP1R1, GCM2,
G0S2, TLR5, ALCAM, FOXA2, CREM, BAG3, COL3A1, C4B, RAPGEF6, INSR, PRRT2, TTR, TNFRSF13C, NR3C2, TCF7L2, ATP13A2, NOS2, ZEB1, LRRTM1, MDM2, VCL, CAMK2G, DNMT1, GBA1, MYO7A,
HPS3, USH2A, NAMPT, CXCL12, VAV1, IL5, PTPA, CAV1, PRLR, CSNK1D, MET, FRMD7, NCF2, HBB, ELN, RPS6KA3, BCAR1, CHRNA2, MMP8, GATA2, EGLN3, ADAMTSL2, EWSR1, NR1H3, ADD3,
SLC30A8, NPPB, NKX2-5, H1-2, SLC1A2, WIF1, SRC, GSK3B, CYP3A5, MKI67, SLC2A2, CDT1, EDNRB, NEWENTRY, NFATC2, SPN, NR4A3, IL31, RCAN1, SLC9A1, MAP3K5, HLA-DQB1, LMNB1, IL6R, ATP2C1,
CLCNKA, ZBTB7A, MAGEA11, HLA-A, TPSAB1, RASA1, COMMD5, CORIN, TXN, BCL2A1, NT5E, GORASP1, SBF1, TERT, MSH6, CYP17A1, CNR1, ABCG1, PRKN, CCKBR, RSAD2, PTPN11, WNT10A, SLC38A1, CCND2,
ADAM33, LAMA3, TRPM7, NFE2, TOMM40, CSTA, CYP2B6, VWF, RET, LHCGR, CDKN2B, TP53, CDCA2, FSTL3, SDHD, ZFP57, DLEU2, FGFR2, THPO, GGT1, PINK1, TLR9, HOXD13, SRCAP, CLU,
TLR4, ORAI1, RHOA, DDR2, HGF, ENPP1, MGMT, FSTL1, MLH1, CACYBP, CYP2A13, GATA6, BRCA2, CCL2, CD4, ASAH1, CNKSR2, MMP14, TNF, SIRT6, FCGR2B, MED12, NCF1C, PLA2G2A, DSG2,
COL4A5, CDKN2A, GFAP, PRKACA, SLCO1B1, MYC, APOA1, CHEK1, INS, ABCC1, PPP1R1C, ITM2B, PKP1, SLC26A4, EGF, VEGFA, NOTCH4, ENO1, IDUA, AGXT2, SLC12A1, SLIT2, SNCG, COL6A5, GIP,
KRIT1, GLE1, KCNJ11, HSPD1, CIITA, NCAM1, STAT3, GFM1, SOS1, NR3C1, FGL2, TNNI3, ADARB1, SPI1, CCND1, MIR424, USP28, HIF1A, HNF1B, PDGFRB, MIR218-1, COL2A1, HACD3, TNFSF12, STAT1,
RELA, RUNX1, DCLK1, SLC4A1, NPY1R, COCH, TLR1, CTNNB1, C3, CXCL8, ARNT, REL, DSC2, SERPINF1, ANXA5, KCNQ4, VDR, MIR141, CDH13, GH1, COMT, FOXA1, CDKN1A, ACE2, XDH,
CCNE1, WASHC5, FTO, KCNH2, MIR125A, IRF3, NMNAT1, TNFRSF10A, NOTCH1, PRTN3, IRF8, ITGAV, C5AR1, STIM1, PTK2B, CCL1, STAT4, MMP9, CLCNKB, MIR143, EXOC2, ACSL6, BST2, BMI1, TACR1,
H1-5, CHUK, IL12B, CDHR1, TGFBR1, IL3RA, SNCA, STAT5B, CFH, F2RL2, HP, MIR489, MYB, MMAB, PIGO, MAGEA9, BCL2L12, NTRK2, GP1BB, MC4R, CEBPE, IL22, NPM1, SHC1, SKP2,
NTRK1, ENTPD1, FOXP1, RFX5, LMBRD1, MIR16-1, SNAI2, RAC1, EYA4, THRB, ATM, CD200, IGF1R, HLA-DRB1, FAAH, GAS6, XIAP, KRAS, SLC18A2, KMT2D, GRB7, CUL4B, SBDS, ANP32E, ADRB1,
SCN5A, AVPR2, GCNT2, SPHK1, MAOA, AGT, AFP, SLC39A6, GNRH1, LIN28A, CDH5, ZAP70, FCGR3A, ITGB1, CX3CL1, DAB2IP, P2RY2, S1PR3, XBP1, TCEA3, TP73, IL17A, MIR204, PTEN, DIAPH1,
NOD2, ADCYAP1, IL6, ADAMDEC1, AVP, XRCC5, PSD, HRAS, RNASE3, TP63, TNFRSF25, AQP2, POLG, CYBB, DUSP1, SFRP4, PTH, CTSB, TRPV5, SPTBN2, DRD5, PTGIR, DAXX, SLC12A3, IL10,
PEBP1, PARK7, EIF2S1, MAF, TET1, EIF4E, FLNA, GZMK, NF1, FGF9, GNAI1, FAS, BIRC3, BRAF, REV3L, MYOZ2, PSMB11, JUN, PICALM, ACO2, S1PR1, ITGB2, ATP1A2, OGG1, CR1,
KCNH1, HMGA1, CEP55, MIR93, FHL2, ATP7A, TFAP2B, IL2RA, PARP1, DNMT3B, MYOZ1, LDLR, AURKA, KAT7, MGAT5, KCNQ1, SOD1, FLT3, PLK1, DISC1, KMT2A, PTGS2, PHOX2B, DAO, ARX,
EZH2, ADIPOQ, KLF14, DYSF, GPC3, CD40, IL31RA, MAPK14, MAPK8, CALR, PLCZ1, CYP1B1, RBM3, CD226, FASLG, CXCL10, CALB2, CDH1, SACS, TRIB3, VCP, CD2AP, RAF1, MAPT, SERPINA1,
CACNA1C, AMPD3, HTR1A, PMS2, SLC1A3, CDC42SE2, EPCAM, GARS1, FIP1L1, SENP2, SGCE, SCN2A, MTOR, CASP12, H1-4, MOGS, TARDBP, PAX3, CEBPB, SMAD4, EBF3, MMUT, SIRT1, TFE3, BRD2,
DSPP, TRPC6, SLC6A3, SNAI1, DSG4, DRD1, CLEC4M, ACTN3, NOS3, EFEMP1, LPAR6, IGFBP3, MICA, TSHR, NFKB1, DYRK2, SERPINB7, PMEL, CXCL9, TXNRD1, AHSP, ASH1L, CLCN5, VCAM1, KIT,
GP9, OPRM1, RECQL4, DLEU1, IL1B, CRYGD, ELOVL1, CRP, RYR1, HNF1A, ARID1A, GDNF, PRNP, EDN1, SOX3, SERPINE1, GPER1, TSHB, CREB1, PPARA, PIK3CG, VKORC1, PLAUR, CYP4V2, ADAMTS4,
TRPV4, EGFR, GIT1, GPR68, RFX1, CCN2, EYA1, TGM1, CFHR1, CD200R1, MAL, NMNAT2, CFTR, ABCA5, TRPV1, MPZ, MIR145, GSTK1, TPO, NGFR, CLN3, CTSL, MCAM, MFN2, NFIC
